chlorpyrifos BOSS
Homo sapiens, Enrichr library DSigDB

Set type: genes related to a drug: targets, kinase assay hits, perturbation signatures and literature links
Resource: http://tanlab.ucdenver.edu/DSigDB/DSigDBv1.0/

Genes (37):
- AATF (apoptosis antagonizing transcription factor)
- ACHE (acetylcholinesterase (Yt blood group))
- AHR (aryl hydrocarbon receptor)
- ALB (albumin)
- APEH (acylaminoacyl-peptide hydrolase)
- CD4 (CD4 molecule)
- CROT (carnitine O-octanoyltransferase)
- CYGB (cytoglobin)
- CYP2B6 (cytochrome P450 family 2 subfamily B member 6)
- CYP2C8 (cytochrome P450 family 2 subfamily C member 8)
- CYP3A4 (cytochrome P450 family 3 subfamily A member 4)
- DDT (D-dopachrome tautomerase)
- GPX1 (glutathione peroxidase 1)
- GSTK1 (glutathione S-transferase kappa 1)
- HBB (hemoglobin subunit beta)
- KAT5 (lysine acetyltransferase 5)
- KCNK3 (potassium two pore domain channel subfamily K member 3)
- LDHA (lactate dehydrogenase A)
- MPG (N-methylpurine DNA glycosylase)
- NFE2L2 (NFE2 like bZIP transcription factor 2)
- NHS (NHS actin remodeling regulator)
- NR5A2 (nuclear receptor subfamily 5 group A member 2)
- PALLD (palladin, cytoskeletal associated protein)
- PLK1 (polo like kinase 1)
- PLXNA3 (plexin A3)
- PON2 (paraoxonase 2)
- PPIG (peptidylprolyl isomerase G)
- PTGER2 (prostaglandin E receptor 2)
- REXO1L1P (REXO1 like 1, pseudogene)
- ROS1 (ROS proto-oncogene 1, receptor tyrosine kinase)
- SLC7A1 (solute carrier family 7 member 1)
- SOD1 (superoxide dismutase 1)
- SPINK1 (serine peptidase inhibitor Kazal type 1)
- TDP1 (tyrosyl-DNA phosphodiesterase 1)
- TRAPPC9 (trafficking protein particle complex subunit 9)
- UROD (uroporphyrinogen decarboxylase)
- VDR (vitamin D receptor)
